GO term: glyoxylate reductase (NADPH) activity
Species: Schizosaccharomyces pombe
Database: Gene Ontology annotations
Description: Catalysis of the reaction: glycolate + NADP+ = glyoxylate + NADPH + H+.
Identifier: GO:0030267
Parent terms: is a glyoxylate reductase activity
Aspect: molecular function
Evidence codes: IBA biological aspect of ancestor

Genes annotated directly (2):
- gor1 (glyoxylate reductase): enables, IBA
- gor2 (glyoxylate reductase): enables, IBA
